LINC00462 (long independently transcribed non-coding RNA 462)
Homo sapiens, LncTarD

Positively regulated targets (2):
- AKT1 (AKT serine/threonine kinase 1): Hepatocellular carcinoma, metabolic process(+);PI4K/AKT signaling pathway(+); PMID 28622593, 30134946
- PI3K: Hepatocellular carcinoma, metabolic process(+);PI3K/AKT signaling pathway(+); PMID 28622593, 30134946
